Organism: Homo sapiens
Source: Harmonizome dataset GO Biological Process Annotations 2015
Set type: biological process

Genes (54):
BMPR1A, WNT7A, HOXD11, HOXD12, SHH, CREBBP, LRP4, GJA1, ECE1, HDAC1, CTNNB1, GLI3, NOG, GAS1, FLVCR1, MYCN, GRHL2, TBC1D32, B9D1, ZBTB16, HOXC11, HOXD13, TULP3, LMBR1, GNAQ,
HOXA11, LNPK, OSR1, TBX2, IFT122, GLI2, C2CD3, SFRP2, OSR2, HDAC2, RAB23, GNA12, IFT54, ALX4, WDPCP, TWIST1, SALL1, FBXW4, CHST11, BMP4, IFT88, TMEM107, WNT5A, LRP5, HAND2,
LRP6, IFT52, BPNT2, TBX3

Gene list: embryonic digit morphogenesis
The process, occurring in the embryo, by which the anatomical structures of the digit are generated and organized. A digit is one of the terminal divisions of an appendage, such as a finger or toe. (Gene Ontology, GO_0042733)
Link: http://amigo.geneontology.org/amigo/term/GO:0042733
